# lipoprotein metabolic process

Organism: Drosophila melanogaster
Source: Gene Ontology annotations
Aspect: biological process
Evidence codes: IBA biological aspect of ancestor; IMP mutant phenotype

The chemical reactions and pathways involving any conjugated, water-soluble protein in which the covalently attached nonprotein group consists of a lipid or lipids.

Genes annotated directly (1):
- Mtp (Microsomal triacylglycerol transfer protein): involved in, IMP PMID:22844248; IBA

Further genes annotated to more specific terms (2):
- Notum (notum)
- rasp (rasp)

Identifier: GO:0042157
Synonyms: lipoprotein metabolism
Parent terms: is a protein metabolic process
Child terms with annotated genes: lipoprotein biosynthetic process (1); lipoprotein catabolic process (1)
